Set: Mero-83
Species: Homo sapiens
Database: Enrichr library DepMap CRISPR GeneDependency CellLines 2023
Set type: genes whose CRISPR knockout reduces the fitness of a cancer cell line
Resource: https://depmap.org/

Genes (421):
ABHD17A, ACACA, ACTR1B, ADAT3, ALG12, ALG3, ALG9, ALX3, ANKRD11, ANKRD17, APH1A, AQP12B, ARF1, ARMC6, ASB16, ASPM, ATP5ME, ATP5MG, ATP5PF, ATXN10, ATXN7L3, B3GALT6, B3GAT3, B4GALT7, BIRC6,
BMF, BPNT1, BRAP, BRAT1, BRD2, C18ORF21, C19orf25, C1orf122, C1QBP, C3orf38, CACNB3, CACYBP, CAND1, CAPRIN1, CARM1, CCDC12, CCDC144A, CCDC74B, CCDC93, CD2BP2, CDC25B, CDK5RAP3, CDK6, CEP350, CHTF8,
CIAO2A, CIP2A, CIT, CNN2, CNOT2, CNOT7, COASY, COG2, COG4, COP1, COX6B1, COXFA4, CREBBP, CSH2, CTAGE9, CUL2, CWC25, CWF19L1, CYP2D6, DDA1, DDX19A, DDX31, DERL2, DHX35, DICER1,
DLST, DNAJA1, DNAJB12, DNAJB6, DNAJC19, DOLPP1, DPM2, DPM3, DROSHA, DSCC1, DYNC1LI1, DYNC1LI2, E2F1, E2F3, EAF1, EED, EEF1E1, EEFSEC, EGFR, EHMT2, EIPR1, ELAVL1, ELMO2, ELOF1, EMC4,
EPC1, ERCC6L, ESCO2, EXOC7, EXOC8, EXT1, EXT2, EXTL3, FAAP24, FAM204A, FAM20B, FAM50A, FANCI, FANCM, FERMT2, FGFR1, FKBPL, FOSL1, FRS2, FUT8, FZR1, GATB, GFM1, GGTLC1, GJA1,
GLCE, GOLGA6D, GOLGA8N, GOLGA8R, GOSR1, GPS2, GZMH, H2AC7, H2BC26, H3-3B, H4C9, HAPLN2, HAPSTR1, HECTD1, HEXIM1, HNRNPA1, HNRNPA2B1, HSF1, HSP90AA1, ICE2, IER3IP1, ILK, IMMT, INTS13, INTS14,
INTS15, ISCA1, ITGAV, ITGB5, JTB, JUN, KATNB1, KCTD10, KIF15, KIF18B, KIFBP, KLF16, KMT2B, KRABD5, KRT31, KRT33A, KRTAP10-1, KRTAP10-11, KRTAP10-9, KRTAP19-3, KRTAP4-3, KRTAP5-3, LARS2, LCE1B, LCMT1,
LDLR, LENEP, LIAS, LIMD2, LIN9, LLPH, LMNA, LRRC37A2, LSM12, LSM14A, LYSET, MAF1, MANF, MBTD1, MBTPS2, MCMBP, MDM2, MDM4, MED10, MED23, MED24, MED7, MEN1, METTL15, MGAT1,
MICOS10, MICOS13, MIOS, MNT, MRPL16, MRPL19, MRPL20, MRPL28, MRPL3, MRPL50, MRPL51, MRPL9, MRPS17, MRPS2, MRPS25, MRPS27, MRPS28, MRPS30, MRPS35, MSL1, MTRF1L, MXRA7, MZT2A, NAA35, NAA40,
NACA2, NARS2, NASP, NCKAP1, NCOR1, NDE1, NDUFA13, NDUFA6, NDUFB4, NDUFC1, NDUFS1, NDUFS2, NDUFS7, NDUFV1, NIPBL, NPC1, NRBF2, NSMCE2, OR1E2, OR2L5, OR8A1, OR8I2, OST4, OTUB1, PARL,
PDCD5, PDCL, PDCL3, PEF1, PFDN4, PGM3, PHF12, PI4KB, PMM2, PMVK, PNISR, PNKP, POLQ, POLR1G, POLR2M, POM121, PRAMEF18, PRB2, PRCC, PRKRIP1, PRORP, PRPF39, PRRC2A, PSME3, PSMG1,
PSTK, PTBP1, PTCD1, PTK2, PTPN20, PTTG1, RAB1A, RAB7A, RABL3, RAD51B, RARS2, RBIS, RBM18, REV3L, RHOA, RILP, RIPK3, RMND1, RPL41, RPP25L, RRAGC, RRP36, RSPH9, RTRAF, RTTN,
RUNX3, SCAF4, SEC11A, SEPHS1, SEPHS2, SEPSECS, SERPIND1, SETD2, SETD5, SFR1, SFTA2, SHOC2, SINHCAF, SKIC2, SLC16A5, SLC20A1, SLC25A10, SLC25A19, SLC25A28, SLC25A45, SLC2A1, SLC35B2, SLC4A7, SNRPA, SORT1,
SOS1, SOWAHC, SOX9, SPCS1, SPINT2, SPMAP1, SPNS1, SSBP3, STIP1, SUPT3H, SURF4, SWI5, SYNCRIP, SYT5, TBL1XR1, TEAD1, TEDC1, TEDC2, TFAP4, TGFBR1, THRAP3, TIMM8A, TLE4, TM9SF3, TMCO6,
TMEM242, TMEM41B, TNNT2, TNPO1, TOR2A, TPRKB, TRAPPC12, TRAPPC13, TRAPPC2L, TRMT10C, TRNAU1AP, TSC2, TSLIG2, TSLIG3B, TSPYL5, TSR3, TUBB4B, TUBD1, TUBE1, TUFM, TXNDC9, TXNRD1, UBA5, UBB, UBE2G2,
UBE2H, UBE2T, UBIAD1, UCN, UCN2, UFC1, UFL1, UFM1, UQCC3, UQCRB, USB1, USE1, USP1, USP17L10, USP17L13, USP18, USP48, VCL, VCPIP1, VEZT, VPS16, VPS29, VPS39, VPS45, VPS52,
VPS54, WDR26, WDR48, WDR62, WDR73, WNK4, XRCC2, XRCC4, XYLT2, YAP1, YJEFN3, YME1L1, ZC3H10, ZFP36L1, ZMYND8, ZNF236, ZNF273, ZNF592, ZNF593, ZNF658, ZNHIT1
